A431 Cytosol C5 30609389
Homo sapiens, Enrichr library SubCell BarCode

Set type: proteins located in a subcellular compartment
Resource: http://www.subcellbarcode.org/

Genes (200):
C1orf50, ADAT3, TCEAL3, NT5DC1, SH3KBP1, L3HYPDH, NAA30, OPLAH, TXLNG, IAH1, IRF9, LTA4H, TSR2, BBLN, MYG1, WDR44, GNPNAT1, MAPK12, TPM1, PTER, RAD23B, MAT2A, NUDT16, CCDC91, TXLNA,
MAPK9, UBE3A, DFFA, GMDS, NAE1, OTUB1, DCK, HSP90AA1, ACTN3, PFKM, TPI1, UBXN2A, RCCD1, PFAS, ADK, PCNA, NSFL1C, DCAF16, RTF2, KLHL36, GALE, FLNB, VBP1, IRF6, UBE2A,
TOX, WASHC2A, CASP7, MAT1A, TYMP, PFDN6, SCRN3, PTAR1, MAP1A, PUDP, RGS10, INPP1, HSPH1, EIF3J, NAA25, HSPA14, RNF39, PPIA, AHCY, UCK2, C9orf40, XPOT, PFDN1, KLHL42, TPM3,
PCBD1, ACSS2, NMRK1, MAML2, FDPS, UBL7, MTAP, METTL5, XPA, CUEDC2, PGM2L1, CDCA4, RPIA, ACAT2, TALDO1, TTC38, ADAP1, HYI, NEK11, ACTN1, FBXO3, CALB2, HSPA4, CHAC2, SERPINB1,
BTF3L4, UGT3A1, LRRC47, ARR3, GSS, DCAF6, S100A13, MEMO1, USP5, PFDN5, VGLL4, JMJD7, MAPDA, LCMT1, FBLIM1, MAPK14, TEX30, PPP4C, GNPDA1, AASDHPPT, EIF4H, COMMD7, ARIH1, RAD23A, HEBP2,
NAA20, YAP1, EIF1AD, PIN1, FILIP1L, ZNF428, SRA1, SUMO3, DDI2, THOP1, TWF2, SETD7, MAT2B, POMP, PCNP, BTF3, GSTO1, PFKFB2, NAMPT, PROSER1, TCEAL8, PTPA, DNAJC2, NSUN6, REXO2,
TTLL12, PANK1, SWI5, EDF1, ABHD14B, FLNA, PDLIM4, TBC1D13, CRAT, IGFBPL1, UBA1, MEX3A, NUB1, TIFA, PSMG4, LANCL2, PCLAF, NPEPPS, DPP8, PPP1R13B, EIF4B, ATXN3, SEPTIN10, UROD, APIP,
NANS, KHK, CPNE1, UBFD1, HINFP, FCHSD1, PGM2, PRDX2, DHPS, DUT, S100A11, LCP1, CDKN2C, FAH, SEPTIN3, TANGO2, DUSP12, EIF5, SBDS, IRF5, MAPKAPK3, HDAC8, RABEP2, FLYWCH2, MDH1
